GO term: positive regulation of cGAS/STING signaling pathway
Species: Canis lupus familiaris
Database: Gene Ontology annotations
Description: Any process that activates or increases the frequency, rate or extent of of cGAS/STING signaling pathway.
Identifier: GO:0141111
Parent terms: is a regulation of cytoplasmic pattern recognition receptor signaling pathway; is a positive regulation of pattern recognition receptor signaling pathway; is a positive regulation of intracellular signal transduction
Regulates: positively regulates cGAS/STING signaling pathway
Aspect: biological process
Evidence codes: IEA electronic annotation

Genes annotated directly: involved in, IEA (12):
- TAB1 (TGF-beta activated kinase 1 (MAP3K7) binding protein 1)
- SYK (spleen associated tyrosine kinase)
- MARCHF5 (membrane associated ring-CH-type finger 5)
- EGFR (epidermal growth factor receptor)
- RNF39 (ring finger protein 39)
- KAT2A (lysine acetyltransferase 2A)
- PIKFYVE (phosphoinositide kinase, FYVE-type zinc finger containing)
- BTK (Bruton tyrosine kinase)
- TRIM10 (tripartite motif containing 10)
- ZDHHC9 (zinc finger DHHC-type palmitoyltransferase 9)
- MYO1F (myosin IF)
- HERC5 (HECT and RLD domain containing E3 ubiquitin protein ligase 5)
